# WRKY50 (AT5G26170) (part 3 of 4)

Organism: Arabidopsis thaliana
Source: AGRIS AtRegNet

DAP-seq targets, PMID 27203113, continued:
AT4G11560, AT4G11580, AT4G11610, AT4G11630, AT4G11642, AT4G11655, AT4G11670, AT4G11680, AT4G11790, AT4G11800, AT4G11845, AT4G11860, AT4G11870, AT4G11876, AT4G11900, AT4G11930, AT4G11945, AT4G11950, AT4G11990, AT4G12000, AT4G12010, AT4G12050, AT4G12065, AT4G12090, AT4G12115,
AT4G12170, AT4G12180, AT4G12220, AT4G12280, AT4G12290, AT4G12360, AT4G12410, AT4G12423, AT4G12426, AT4G12450, AT4G12490, AT4G12510, AT4G12650, AT4G12690, AT4G12700, AT4G12740, AT4G12750, AT4G12790, AT4G12840, AT4G12870, AT4G12917, AT4G12980, AT4G12990, AT4G13000, AT4G13040,
AT4G13200, AT4G13330, AT4G13495, AT4G13500, AT4G13530, AT4G13550, AT4G13615, AT4G13620, AT4G13690, AT4G13720, AT4G13790, AT4G13820, AT4G13860, AT4G13965, AT4G13968, AT4G13970, AT4G14000, AT4G14060, AT4G14100, AT4G14149, AT4G14190, AT4G14230, AT4G14240, AT4G14280, AT4G14290,
AT4G14305, AT4G14310, AT4G14368, AT4G14370, AT4G14390, AT4G14450, AT4G14460, AT4G14470, AT4G14610, AT4G14615, AT4G14720, AT4G14746, AT4G14780, AT4G14819, AT4G14970, AT4G14990, AT4G15000, AT4G15040, AT4G15053, AT4G15070, AT4G15080, AT4G15120, AT4G15270, AT4G15430, AT4G15475,
AT4G15545, AT4G15563, AT4G15610, AT4G15620, AT4G15670, AT4G15710, AT4G15720, AT4G15740, AT4G15755, AT4G15775, AT4G15960, AT4G16008, AT4G16045, AT4G16080, AT4G16141, AT4G16155, AT4G16190, AT4G16195, AT4G16235, AT4G16240, AT4G16355, AT4G16380, AT4G16400, AT4G16475, AT4G16500,
AT4G16530, AT4G16540, AT4G16563, AT4G16580, AT4G16650, AT4G16670, AT4G16680, AT4G16765, AT4G16800, AT4G16810, AT4G16840, AT4G16850, AT4G16855, AT4G16880, AT4G16980, AT4G17000, AT4G17100, AT4G17215, AT4G17310, AT4G17350, AT4G17440, AT4G17453, AT4G17480, AT4G17486, AT4G17580,
AT4G17590, AT4G17610, AT4G17660, AT4G17690, AT4G17700, AT4G17765, AT4G17790, AT4G17850, AT4G17910, AT4G17915, AT4G17940, AT4G17990, AT4G18000, AT4G18205, AT4G18250, AT4G18501, AT4G18570, AT4G18596, AT4G18650, AT4G18660, AT4G18810, AT4G18815, AT4G18820, AT4G18840, AT4G18870,
AT4G18900, AT4G19010, AT4G19160, AT4G19190, AT4G19220, AT4G19250, AT4G19360, AT4G19370, AT4G19390, AT4G19430, AT4G19460, AT4G19500, AT4G19520, AT4G19570, AT4G19610, AT4G19645, AT4G19720, AT4G19740, AT4G19780, AT4G19860, AT4G19865, AT4G19902, AT4G19910, AT4G19930, AT4G19940,
AT4G19970, AT4G19980, AT4G19985, AT4G20000, AT4G20006, AT4G20160, AT4G20200, AT4G20290, AT4G20325, AT4G20450, AT4G20470, AT4G20730, AT4G20770, AT4G20820, AT4G20920, AT4G21192, AT4G21213, AT4G21215, AT4G21216, AT4G21437, AT4G21450, AT4G21700, AT4G21705, AT4G21730, AT4G21780,
AT4G21865, AT4G21880, AT4G21890, AT4G21902, AT4G21903, AT4G21920, AT4G21950, AT4G22020, AT4G22030, AT4G22040, AT4G22066, AT4G22090, AT4G22170, AT4G22190, AT4G22212, AT4G22217, AT4G22280, AT4G22285, AT4G22370, AT4G22390, AT4G22440, AT4G22470, AT4G22520, AT4G22530, AT4G22545,
AT4G22592, AT4G22635, AT4G22640, AT4G22720, AT4G22730, AT4G22753, AT4G22760, AT4G22770, AT4G22840, AT4G22870, AT4G22940, AT4G22990, AT4G23000, AT4G23030, AT4G23050, AT4G23080, AT4G23090, AT4G23120, AT4G23215, AT4G23271, AT4G23340, AT4G23350, AT4G23364, AT4G23370, AT4G23440,
AT4G23470, AT4G23490, AT4G23493, AT4G23540, AT4G23580, AT4G23610, AT4G23720, AT4G23730, AT4G23740, AT4G23760, AT4G23770, AT4G23880, AT4G23910, AT4G23915, AT4G23950, AT4G23970, AT4G24015, AT4G24050, AT4G24060, AT4G24090, AT4G24130, AT4G24160, AT4G24175, AT4G24265, AT4G24290,
AT4G24310, AT4G24320, AT4G24600, AT4G24700, AT4G24710, AT4G24730, AT4G24750, AT4G24780, AT4G24790, AT4G24810, AT4G24820, AT4G24830, AT4G24840, AT4G24950, AT4G24970, AT4G25020, AT4G25030, AT4G25090, AT4G25160, AT4G25315, AT4G25320, AT4G25330, AT4G25370, AT4G25400, AT4G25610,
AT4G25620, AT4G25670, AT4G25672, AT4G25690, AT4G25692, AT4G25730, AT4G25900, AT4G25920, AT4G25980, AT4G26020, AT4G26040, AT4G26060, AT4G26130, AT4G26190, AT4G26210, AT4G26255, AT4G26290, AT4G26370, AT4G26380, AT4G26480, AT4G26483, AT4G26710, AT4G26810, AT4G26830, AT4G26880,
AT4G26940, AT4G26960, AT4G27120, AT4G27220, AT4G27390, AT4G27435, AT4G27480, AT4G27620, AT4G27640, AT4G27652, AT4G27654, AT4G27657, AT4G27660, AT4G27740, AT4G27745, AT4G27810, AT4G27840, AT4G27850, AT4G28020, AT4G28068, AT4G28070, AT4G28080, AT4G28085, AT4G28088, AT4G28100,
AT4G28140, AT4G28160, AT4G28162, AT4G28240, AT4G28260, AT4G28310, AT4G28340, AT4G28350, AT4G28360, AT4G28380, AT4G28420, AT4G28450, AT4G28550, AT4G28570, AT4G28670, AT4G28703, AT4G28706, AT4G28780, AT4G28815, AT4G28900, AT4G29000, AT4G29050, AT4G29090, AT4G29260, AT4G29270,
AT4G29390, AT4G29420, AT4G29440, AT4G29450, AT4G29630, AT4G29680, AT4G29710, AT4G29735, AT4G29750, AT4G29770, AT4G29780, AT4G29905, AT4G29930, AT4G29950, AT4G30020, AT4G30050, AT4G30060, AT4G30090, AT4G30150, AT4G30170, AT4G30180, AT4G30260, AT4G30310, AT4G30350, AT4G30380,
AT4G30390, AT4G30410, AT4G30490, AT4G30500, AT4G30600, AT4G30630, AT4G30640, AT4G30740, AT4G30825, AT4G30872, AT4G30900, AT4G30910, AT4G30940, AT4G30990, AT4G30993, AT4G31000, AT4G31100, AT4G31130, AT4G31210, AT4G31230, AT4G31280, AT4G31310, AT4G31320, AT4G31350, AT4G31398,
AT4G31430, AT4G31441, AT4G31450, AT4G31460, AT4G31650, AT4G31830, AT4G31875, AT4G31880, AT4G31960, AT4G31980, AT4G31985, AT4G32000, AT4G32030, AT4G32105, AT4G32120, AT4G32190, AT4G32240, AT4G32360, AT4G32375, AT4G32440, AT4G32460, AT4G32480, AT4G32530, AT4G32620, AT4G32630,
AT4G32700, AT4G32790, AT4G32860, AT4G32870, AT4G32924, AT4G32960, AT4G32970, AT4G32990, AT4G33040, AT4G33060, AT4G33080, AT4G33100, AT4G33130, AT4G33150, AT4G33180, AT4G33230, AT4G33380, AT4G33400, AT4G33420, AT4G33440, AT4G33540, AT4G33565, AT4G33620, AT4G33625, AT4G33690,
AT4G33710, AT4G33720, AT4G33770, AT4G33780, AT4G33800, AT4G33830, AT4G33840, AT4G33870, AT4G33890, AT4G33980, AT4G34065, AT4G34150, AT4G34180, AT4G34270, AT4G34280, AT4G34300, AT4G34330, AT4G34400, AT4G34420, AT4G34450, AT4G34480, AT4G34500, AT4G34555, AT4G34560, AT4G34588,
AT4G34600, AT4G34660, AT4G34730, AT4G34750, AT4G34760, AT4G34810, AT4G34880, AT4G34950, AT4G34960, AT4G35070, AT4G35110, AT4G35120, AT4G35130, AT4G35170, AT4G35220, AT4G35240, AT4G35270, AT4G35380, AT4G35670, AT4G35690, AT4G35720, AT4G35733, AT4G35785, AT4G35910, AT4G35985,
AT4G36120, AT4G36140, AT4G36150, AT4G36180, AT4G36210, AT4G36230, AT4G36268, AT4G36370, AT4G36430, AT4G36440, AT4G36470, AT4G36500, AT4G36520, AT4G36530, AT4G36550, AT4G36610, AT4G36640, AT4G36680, AT4G36700, AT4G36770, AT4G36850, AT4G36860, AT4G36945, AT4G36970, AT4G36988,
AT4G37030, AT4G37100, AT4G37180, AT4G37220, AT4G37230, AT4G37235, AT4G37240, AT4G37250, AT4G37380, AT4G37432, AT4G37483, AT4G37530, AT4G37550, AT4G37553, AT4G37620, AT4G37690, AT4G37700, AT4G37705, AT4G37710, AT4G37820, AT4G37900, AT4G37950, AT4G38030, AT4G38050, AT4G38120,
AT4G38215, AT4G38410, AT4G38480, AT4G38550, AT4G38790, AT4G38890, AT4G38900, AT4G38950, AT4G39050, AT4G39060, AT4G39195, AT4G39270, AT4G39280, AT4G39345, AT4G39380, AT4G39404, AT4G39420, AT4G39520, AT4G39580, AT4G39610, AT4G39670, AT4G39780, AT4G39820, AT4G39830, AT4G39840,
AT4G39860, AT4G39900, AT4G39930, AT4G39970, AT4G40000, AT4G40020, AT4G40050, AT4G40070, AT5G01030, AT5G01080, AT5G01090, AT5G01110, AT5G01150, AT5G01175, AT5G01200, AT5G01210, AT5G01225, AT5G01230, AT5G01250, AT5G01320, AT5G01390, AT5G01660, AT5G01670, AT5G01700, AT5G01715,
AT5G01732, AT5G01734, AT5G01750, AT5G01760, AT5G01940, AT5G01950, AT5G02060, AT5G02090, AT5G02220, AT5G02240, AT5G02420, AT5G02520, AT5G02590, AT5G02670, AT5G02680, AT5G02890, AT5G02920, AT5G02930, AT5G02940, AT5G02950, AT5G03110, AT5G03140, AT5G03320, AT5G03330, AT5G03370,
AT5G03380, AT5G03390, AT5G03430, AT5G03435, AT5G03480, AT5G03545, AT5G03610, AT5G03640, AT5G03660, AT5G03705, AT5G03750, AT5G03775, AT5G03795, AT5G03837, AT5G03890, AT5G03900, AT5G03905, AT5G04000, AT5G04070, AT5G04120, AT5G04235, AT5G04250, AT5G04310, AT5G04320, AT5G04480,
AT5G04520, AT5G04730, AT5G04760, AT5G04780, AT5G04810, AT5G04830, AT5G04860, AT5G04880, AT5G04920, AT5G04970, AT5G05010, AT5G05050, AT5G05090, AT5G05140, AT5G05180, AT5G05190, AT5G05300, AT5G05320, AT5G05330, AT5G05350, AT5G05430, AT5G05450, AT5G05550, AT5G05570, AT5G05598,
AT5G05720, AT5G05790, AT5G05840, AT5G05910, AT5G05965, AT5G06043, AT5G06190, AT5G06220, AT5G06260, AT5G06265, AT5G06270, AT5G06400, AT5G06450, AT5G06480, AT5G06520, AT5G06540, AT5G06560, AT5G06570, AT5G06590, AT5G06610, AT5G06634, AT5G06660, AT5G06700, AT5G06750, AT5G06930,
AT5G06970, AT5G06980, AT5G06990, AT5G07020, AT5G07040, AT5G07090, AT5G07150, AT5G07170, AT5G07310, AT5G07315, AT5G07322, AT5G07340, AT5G07360, AT5G07400, AT5G07410, AT5G07570, AT5G07620, AT5G07770, AT5G07790, AT5G07800, AT5G07820, AT5G07870, AT5G07910, AT5G07940, AT5G07980,
AT5G08060, AT5G08075, AT5G08090, AT5G08110, AT5G08180, AT5G08220, AT5G08300, AT5G08310, AT5G08350, AT5G08390, AT5G08430, AT5G08440, AT5G08460, AT5G08480, AT5G08520, AT5G08540, AT5G08580, AT5G08630, AT5G08650, AT5G08660, AT5G08670, AT5G08680, AT5G08690, AT5G09345, AT5G09370,
AT5G09390, AT5G09430, AT5G09460, AT5G09461, AT5G09462, AT5G09463, AT5G09510, AT5G09670, AT5G09672, AT5G09711, AT5G09760, AT5G09820, AT5G09850, AT5G09876, AT5G09880, AT5G09940, AT5G09960, AT5G10040, AT5G10080, AT5G10110, AT5G10120, AT5G10130, AT5G10150, AT5G10190, AT5G10278,
AT5G10290, AT5G10310, AT5G10400, AT5G10410, AT5G10460, AT5G10530, AT5G10540, AT5G10660, AT5G10695, AT5G10745, AT5G10820, AT5G10920, AT5G10946, AT5G10970, AT5G10990, AT5G11000, AT5G11010, AT5G11020, AT5G11027, AT5G11090, AT5G11140, AT5G11220, AT5G11240, AT5G11250, AT5G11290,
AT5G11310, AT5G11330, AT5G11360, AT5G11460, AT5G11500, AT5G11600, AT5G11650, AT5G11660, AT5G11710, AT5G11720, AT5G11830, AT5G11840, AT5G11850, AT5G11870, AT5G11880, AT5G11940, AT5G11970, AT5G12000, AT5G12010, AT5G12043, AT5G12060, AT5G12110, AT5G12220, AT5G12300, AT5G12340,
AT5G12360, AT5G12410, AT5G12420, AT5G12850, AT5G12890, AT5G12920, AT5G12940, AT5G12960, AT5G13030, AT5G13210, AT5G13250, AT5G13260, AT5G13340, AT5G13360, AT5G13370, AT5G13485, AT5G13560, AT5G13590, AT5G13600, AT5G13620, AT5G13760, AT5G13810, AT5G13890, AT5G13950, AT5G13970,
AT5G14030, AT5G14035, AT5G14140, AT5G14230, AT5G14260, AT5G14330, AT5G14410, AT5G14440, AT5G14460, AT5G14470, AT5G14510, AT5G14520, AT5G14602, AT5G14610, AT5G14700, AT5G14710, AT5G14720, AT5G14860, AT5G14940, AT5G14980, AT5G15040, AT5G15080, AT5G15270, AT5G15390, AT5G15400,
AT5G15550, AT5G15640, AT5G15740, AT5G15750, AT5G15790, AT5G15870, AT5G16070, AT5G16110, AT5G16170, AT5G16220, AT5G16230, AT5G16240, AT5G16280, AT5G16567, AT5G16610, AT5G16640, AT5G16700, AT5G16730, AT5G16800, AT5G16880, AT5G16900, AT5G16980, AT5G16990, AT5G17000, AT5G17250,
AT5G17270, AT5G17340, AT5G17390, AT5G17410, AT5G17440, AT5G17460, AT5G17600, AT5G17610, AT5G17630, AT5G17680, AT5G17740, AT5G17760, AT5G17780, AT5G17830, AT5G17840, AT5G17910, AT5G17930, AT5G17960, AT5G17970, AT5G18037, AT5G18180, AT5G18210, AT5G18220, AT5G18310, AT5G18340,
AT5G18360, AT5G18370, AT5G18460, AT5G18470, AT5G18490, AT5G18500, AT5G18510, AT5G18525, AT5G18540, AT5G18550, AT5G18590, AT5G18610, AT5G18650, AT5G18750, AT5G18840, AT5G19050, AT5G19090, AT5G19095, AT5G19130, AT5G19172, AT5G19230, AT5G19290, AT5G19300, AT5G19315, AT5G19340,
AT5G19350, AT5G19440, AT5G19490, AT5G19590, AT5G19630, AT5G19640, AT5G19700, AT5G19830, AT5G19840, AT5G19850, AT5G19880, AT5G20050, AT5G20060, AT5G20100, AT5G20165, AT5G20200, AT5G20610, AT5G20820, AT5G20858, AT5G21005, AT5G21030, AT5G21070, AT5G21090, AT5G21105, AT5G21125,
AT5G21130, AT5G21280, AT5G21940, AT5G22050, AT5G22070, AT5G22090, AT5G22160, AT5G22270, AT5G22280, AT5G22315, AT5G22390, AT5G22400, AT5G22440, AT5G22450, AT5G22480, AT5G22540, AT5G22560, AT5G22610, AT5G22620, AT5G22690, AT5G22788, AT5G22840, AT5G22850, AT5G22870, AT5G22890,
AT5G22930, AT5G22960, AT5G22990, AT5G23027, AT5G23110, AT5G23212, AT5G23250, AT5G23340, AT5G23380, AT5G23430, AT5G23460, AT5G23490, AT5G23510, AT5G23520, AT5G23610, AT5G23760, AT5G23890, AT5G23910, AT5G24040, AT5G24070, AT5G24165, AT5G24180, AT5G24190, AT5G24200, AT5G24210,
AT5G24220, AT5G24250, AT5G24260, AT5G24318, AT5G24320, AT5G24340, AT5G24352, AT5G24430, AT5G24450, AT5G24490, AT5G24500, AT5G24580, AT5G24610, AT5G24620, AT5G24680, AT5G24690, AT5G24735, AT5G24750, AT5G24890, AT5G24940, AT5G24970, AT5G25040, AT5G25050, AT5G25070, AT5G25100,
AT5G25102, AT5G25170, AT5G25200, AT5G25210, AT5G25260, AT5G25270, AT5G25280, AT5G25290, AT5G25320, AT5G25415, AT5G25422, AT5G25440, AT5G25451, AT5G25470, AT5G25585, AT5G25615, AT5G25754, AT5G25770, AT5G25790, AT5G25800, AT5G25820, AT5G25860, AT5G26050, AT5G26080, AT5G26100,
AT5G26220, AT5G26250, AT5G26582, AT5G26620, AT5G26630, AT5G26700, AT5G26717, AT5G26740, AT5G26749, AT5G26770, AT5G26800, AT5G26810, AT5G26912, AT5G26970, AT5G26990, AT5G27037, AT5G27043, AT5G27095, AT5G27140, AT5G27220, AT5G27230, AT5G27238, AT5G27280, AT5G27395, AT5G27480,
AT5G27510, AT5G27606, AT5G27650, AT5G27690, AT5G27700, AT5G27705, AT5G27730, AT5G27750, AT5G27771, AT5G27820, AT5G27890, AT5G27900, AT5G27905, AT5G27930, AT5G27950, AT5G27970, AT5G27980, AT5G28010, AT5G28056, AT5G28060, AT5G28141, AT5G28190, AT5G28235, AT5G28237, AT5G28262,
AT5G28285, AT5G28288, AT5G28300, AT5G28310, AT5G28491, AT5G28500, AT5G28515, AT5G28535, AT5G28560, AT5G28580, AT5G28600, AT5G28630, AT5G28642, AT5G28690, AT5G28698, AT5G28750, AT5G28765, AT5G28776, AT5G28823, AT5G28894, AT5G28910, AT5G28927, AT5G29030, AT5G29550, AT5G29560,
AT5G29613, AT5G29624, AT5G29635, AT5G30380, AT5G30628, AT5G31685, AT5G31804, AT5G31821, AT5G32070, AT5G32450, AT5G32460, AT5G32596, AT5G32605, AT5G32610, AT5G32613, AT5G32702, AT5G33230, AT5G33300, AT5G33330, AT5G33382, AT5G33415, AT5G33428, AT5G33432, AT5G34831, AT5G34847,
AT5G34869, AT5G34920, AT5G34925, AT5G35200, AT5G35205, AT5G35207, AT5G35240, AT5G35334, AT5G35339, AT5G35340, AT5G35353, AT5G35370, AT5G35430, AT5G35470, AT5G35555, AT5G35560, AT5G35570, AT5G35580, AT5G35601, AT5G35610, AT5G35680, AT5G35695, AT5G35740, AT5G35753, AT5G35760,
AT5G35777, AT5G35798, AT5G35810, AT5G35860, AT5G35890, AT5G35910, AT5G35930, AT5G35932, AT5G35960, AT5G35970, AT5G36001, AT5G36010, AT5G36080, AT5G36090, AT5G36228, AT5G36240, AT5G36260, AT5G36270, AT5G36297, AT5G36903, AT5G36925, AT5G36930, AT5G36937, AT5G36980, AT5G37010,
AT5G37017, AT5G37030, AT5G37040, AT5G37050, AT5G37072, AT5G37130, AT5G37160, AT5G37210, AT5G37240, AT5G37250, AT5G37270, AT5G37310, AT5G37330, AT5G37340, AT5G37442, AT5G37450, AT5G37473, AT5G37474, AT5G37476, AT5G37478, AT5G37490, AT5G37540, AT5G37550, AT5G37670, AT5G37732,
AT5G37740, AT5G37790, AT5G37795, AT5G37880, AT5G37950, AT5G37980, AT5G37990, AT5G38000, AT5G38010, AT5G38020, AT5G38030, AT5G38035, AT5G38096, AT5G38100, AT5G38130, AT5G38210, AT5G38212, AT5G38220, AT5G38240, AT5G38250, AT5G38270, AT5G38275, AT5G38300, AT5G38310, AT5G38314,
AT5G38340, AT5G38440, AT5G38510, AT5G38570, AT5G38600, AT5G38610, AT5G38690, AT5G38710, AT5G38750, AT5G38810, AT5G38820, AT5G38895, AT5G38900, AT5G38905, AT5G38920, AT5G38975, AT5G38990, AT5G39000, AT5G39010, AT5G39020, AT5G39090, AT5G39110, AT5G39250, AT5G39370, AT5G39390,
AT5G39430, AT5G39471, AT5G39490, AT5G39535, AT5G39540, AT5G39570, AT5G39580, AT5G39581, AT5G39630, AT5G39670, AT5G39770, AT5G39790, AT5G39850, AT5G39990, AT5G40000, AT5G40030, AT5G40040, AT5G40080, AT5G40140, AT5G40270, AT5G40290, AT5G40340, AT5G40460, AT5G40470, AT5G40510,
AT5G40540, AT5G40590, AT5G40595, AT5G40680, AT5G40690, AT5G40800, AT5G40810, AT5G40910, AT5G40920, AT5G40960, AT5G40981, AT5G41020, AT5G41060, AT5G41071, AT5G41100, AT5G41130, AT5G41140, AT5G41170, AT5G41180, AT5G41250, AT5G41310, AT5G41380, AT5G41420, AT5G41550, AT5G41580,
AT5G41590, AT5G41660, AT5G41670, AT5G41680, AT5G41740, AT5G41750, AT5G41780, AT5G41800, AT5G41810, AT5G41835, AT5G41860, AT5G41890, AT5G41908, AT5G41992, AT5G42010, AT5G42050, AT5G42140, AT5G42203, AT5G42210, AT5G42220, AT5G42250, AT5G42330, AT5G42405, AT5G42420, AT5G42440,
AT5G42470, AT5G42560, AT5G42567, AT5G42610, AT5G42640, AT5G42660, AT5G42690, AT5G42830, AT5G42930, AT5G42955, AT5G43040, AT5G43066, AT5G43175, AT5G43180, AT5G43196, AT5G43211, AT5G43240, AT5G43310, AT5G43390, AT5G43410, AT5G43420, AT5G43440, AT5G43570, AT5G43680, AT5G43710,
AT5G43745, AT5G43755, AT5G43770, AT5G43830, AT5G43910, AT5G43920, AT5G44090, AT5G44150, AT5G44170, AT5G44220, AT5G44230, AT5G44290, AT5G44330, AT5G44375, AT5G44380, AT5G44390, AT5G44400, AT5G44418, AT5G44450, AT5G44530, AT5G44550, AT5G44565, AT5G44568, AT5G44572, AT5G44574,
AT5G44575, AT5G44580, AT5G44582, AT5G44585, AT5G44600, AT5G44660, AT5G44680, AT5G44690, AT5G44720, AT5G44730, AT5G44760, AT5G44860, AT5G44900, AT5G44910, AT5G44920, AT5G44925, AT5G44950, AT5G44970, AT5G44973, AT5G44990, AT5G45000, AT5G45030, AT5G45180, AT5G45190, AT5G45210,
AT5G45220, AT5G45230, AT5G45275, AT5G45280, AT5G45290, AT5G45310, AT5G45350, AT5G45428, AT5G45430, AT5G45440, AT5G45460, AT5G45470, AT5G45480, AT5G45500, AT5G45510, AT5G45520, AT5G45580, AT5G45590, AT5G45630, AT5G45640, AT5G45660, AT5G45670, AT5G45700, AT5G45720, AT5G45780,
AT5G45960, AT5G46013, AT5G46070, AT5G46080, AT5G46130, AT5G46140, AT5G46195, AT5G46200, AT5G46220, AT5G46230, AT5G46260, AT5G46295, AT5G46310, AT5G46320, AT5G46325, AT5G46420, AT5G46450, AT5G46460, AT5G46490, AT5G46510, AT5G46530, AT5G46580, AT5G46610, AT5G46710, AT5G46720,
AT5G46780, AT5G46871, AT5G46890, AT5G46900, AT5G46910, AT5G46950, AT5G46960, AT5G46990, AT5G47020, AT5G47050, AT5G47060, AT5G47070, AT5G47090, AT5G47150, AT5G47180, AT5G47225, AT5G47250, AT5G47380, AT5G47390, AT5G47430, AT5G47435, AT5G47445, AT5G47480, AT5G47690, AT5G47700,
AT5G47710, AT5G47730, AT5G47740, AT5G47920, AT5G47950, AT5G47980, AT5G48110, AT5G48420, AT5G48440, AT5G48500, AT5G48540, AT5G48560, AT5G48605, AT5G48610, AT5G48650, AT5G48657, AT5G48675, AT5G48680, AT5G48710, AT5G48740, AT5G48780, AT5G48800, AT5G48860, AT5G48900, AT5G48940,
AT5G48960, AT5G49000, AT5G49040, AT5G49090, AT5G49110, AT5G49120, AT5G49140, AT5G49280, AT5G49350, AT5G49420, AT5G49448, AT5G49465, AT5G49525, AT5G49560, AT5G49580, AT5G49610, AT5G49665, AT5G49680, AT5G49690, AT5G49760, AT5G49770, AT5G49780, AT5G49850, AT5G49920, AT5G49945,
AT5G49950, AT5G50010, AT5G50011, AT5G50012, AT5G50030, AT5G50040, AT5G50136, AT5G50150, AT5G50220, AT5G50270, AT5G50310, AT5G50330, AT5G50360, AT5G50460, AT5G50760, AT5G50805, AT5G50830, AT5G50840, AT5G50860, AT5G51105, AT5G51160, AT5G51180, AT5G51190, AT5G51220, AT5G51270,
AT5G51390, AT5G51400, AT5G51470, AT5G51490, AT5G51510, AT5G51530, AT5G51560, AT5G51590, AT5G51620, AT5G51650, AT5G51670, AT5G51680, AT5G51730, AT5G51780, AT5G51795, AT5G51800, AT5G51812, AT5G51830, AT5G51880, AT5G51930, AT5G52055, AT5G52080, AT5G52140, AT5G52145, AT5G52280,
AT5G52330, AT5G52390, AT5G52410, AT5G52530, AT5G52540, AT5G52580, AT5G52610, AT5G52620, AT5G52680, AT5G52690, AT5G52710, AT5G52720, AT5G52740, AT5G52800, AT5G52810, AT5G52850, AT5G52882, AT5G52890, AT5G52901, AT5G52930, AT5G52950, AT5G52960, AT5G53020, AT5G53030, AT5G53048,
AT5G53050, AT5G53070, AT5G53080, AT5G53110, AT5G53135, AT5G53220, AT5G53310, AT5G53330, AT5G53486, AT5G53490, AT5G53540, AT5G53570, AT5G53588, AT5G53590, AT5G53592, AT5G53710, AT5G53830, AT5G53910, AT5G53930, AT5G53940, AT5G53990, AT5G54148, AT5G54150, AT5G54170, AT5G54200,
AT5G54240, AT5G54350, AT5G54365, AT5G54400, AT5G54410, AT5G54420, AT5G54450, AT5G54460, AT5G54480, AT5G54520, AT5G54530, AT5G54710, AT5G54720, AT5G54750, AT5G54760, AT5G54780, AT5G54860, AT5G54870, AT5G54980, AT5G55010, AT5G55040, AT5G55050, AT5G55055, AT5G55056, AT5G55100,
AT5G55132, AT5G55150, AT5G55270, AT5G55350, AT5G55400, AT5G55460, AT5G55550, AT5G55560, AT5G55610, AT5G55660, AT5G55830, AT5G55893, AT5G55970, AT5G56040, AT5G56061, AT5G56200, AT5G56240, AT5G56260, AT5G56350, AT5G56369, AT5G56452, AT5G56460, AT5G56530, AT5G56544, AT5G56560,
AT5G56570, AT5G56590, AT5G56710, AT5G56745, AT5G56770, AT5G56840, AT5G56880, AT5G56890, AT5G56900, AT5G56940, AT5G56960, AT5G56980, AT5G57000, AT5G57035, AT5G57040, AT5G57070, AT5G57100, AT5G57120, AT5G57181, AT5G57200, AT5G57230, AT5G57300, AT5G57340, AT5G57480, AT5G57500,
AT5G57535, AT5G57565, AT5G57610, AT5G57625, AT5G57640, AT5G57700, AT5G57710, AT5G57730, AT5G57747, AT5G57750, AT5G57820, AT5G57910, AT5G58000, AT5G58100, AT5G58150, AT5G58160, AT5G58210, AT5G58280, AT5G58300, AT5G58375, AT5G58410, AT5G58412, AT5G58450, AT5G58595, AT5G58610,
AT5G58620, AT5G58720, AT5G58740, AT5G58784, AT5G58950, AT5G58990, AT5G59000, AT5G59050, AT5G59070, AT5G59080, AT5G59190, AT5G59210, AT5G59260, AT5G59270, AT5G59360, AT5G59410, AT5G59500, AT5G59610, AT5G59613, AT5G59650, AT5G59660, AT5G59662, AT5G59670, AT5G59680, AT5G59700,
AT5G59740, AT5G59770, AT5G59790, AT5G59930, AT5G59940, AT5G59945, AT5G59990, AT5G60000, AT5G60010, AT5G60022, AT5G60050, AT5G60150, AT5G60160, AT5G60250, AT5G60270, AT5G60280, AT5G60310, AT5G60320, AT5G60350, AT5G60370, AT5G60430, AT5G60530, AT5G60548, AT5G60570, AT5G60580,
AT5G60615, AT5G60680, AT5G60700, AT5G60710, AT5G60730, AT5G60750, AT5G60760, AT5G60800, AT5G60820, AT5G60930, AT5G60966, AT5G60978, AT5G60980, AT5G61110, AT5G61120, AT5G61140, AT5G61170, AT5G61260, AT5G61330, AT5G61340, AT5G61360, AT5G61370, AT5G61470, AT5G61490, AT5G61520,
AT5G61530, AT5G61560, AT5G61620, AT5G61660, AT5G61670, AT5G61880, AT5G61890, AT5G61950, AT5G61970, AT5G61990, AT5G62030, AT5G62080, AT5G62130, AT5G62140, AT5G62150, AT5G62240, AT5G62260, AT5G62350, AT5G62370, AT5G62420, AT5G62460, AT5G62510, AT5G62560, AT5G62610, AT5G62620,
AT5G62650, AT5G62660, AT5G62710, AT5G62720, AT5G62750, AT5G62890, AT5G62950, AT5G62970, AT5G62998, AT5G63120, AT5G63130, AT5G63168, AT5G63220, AT5G63225, AT5G63340, AT5G63370, AT5G63500, AT5G63550, AT5G63620, AT5G63680, AT5G63690, AT5G63700, AT5G63820, AT5G63900, AT5G63930,
AT5G63941, AT5G63990, AT5G64100, AT5G64170, AT5G64230, AT5G64250, AT5G64380, AT5G64430, AT5G64460, AT5G64541, AT5G64690, AT5G64710, AT5G64735, AT5G64790, AT5G64830, AT5G64880, AT5G65130, AT5G65166, AT5G65170, AT5G65180, AT5G65207, AT5G65290, AT5G65370, AT5G65380, AT5G65440,
AT5G65445, AT5G65470, AT5G65480, AT5G65490, AT5G65500, AT5G65533, AT5G65560, AT5G65615, AT5G65860, AT5G65880, AT5G65920, AT5G65925, AT5G65980, AT5G66060, AT5G66070, AT5G66150, AT5G66250, AT5G66270, AT5G66310, AT5G66330, AT5G66390, AT5G66455, AT5G66490, AT5G66550, AT5G66560,
AT5G66580, AT5G66600, AT5G66660, AT5G66670, AT5G66675, AT5G66740, AT5G66790, AT5G66800, AT5G66830, AT5G66890, AT5G66910, AT5G66950, AT5G67000, AT5G67020, AT5G67050, AT5G67140, AT5G67200, AT5G67340, AT5G67350, AT5G67410, AT5G67430, AT5G67510, AT5G67620, AT5G67630, AT5G67640,
AT5MAT, ATAF2, ATATH8, ATAUX2-11, ATB BETA, ATB' GAMMA, ATBCAT-5, ATBET12, ATBETAFRUCT4, ATC, ATCHX7, ATCRT1, ATCS, ATCSLA09, ATCSLC08, ATDAD1, ATDUF1, ATE1, ATERDJ2B, ATG12A, ATG18G, ATG2, ATG8E, ATG8H, ATGP4,
ATH9, ATHM2, ATHM3, ATI2, ATIM, AtIPCS2, AtIPCS3, ATJ1, ATK4, ATK5, AtkdsA1, ATL2, ATL3, ATL4, ATLIG4, ATM, ATM1, ATMAP65-6, ATMDAR2, ATML1, ATMS1, AtMYB103, ATN1, ATNTH1, ATO,
ATOEP16-2, ATP-PRT1, ATP-PRT2, ATP3, ATPC2, ATPI4K ALPHA, ATPMEPCRC, ATPMEPCRD, ATPQ, ATPXG2, ATR2, ATRER1C1, ATRX, AtRZ-1b, ATS1, ATSAC1, ATSAC1B, ATSDI1, ATSK12, ATSMC2, ATSRL1, ATSTE14B, ATSYTF, ATTPPA, ATX1,
ATX2, ATXRCC1, AUG2, AUG3, AUG7, AUR3, AUX1, AVA-P4, AXL, AZG1, AZG2, AZI1, B120, B160, BAG1, BAK1, BAM1, BAM3, BAM4, BAM6, BAP1, BAP2, BARS1, BAS1, BASS2,
BBD1, BBM, BBX14, BBX15, BBX18, BBX19, BBX21, BBX28, BBX29, BBX30, BCA4, BCA5, BCS1, BEE1, BEE3, BEH1, BEH2, BEH3, BEL10, BETA-OHASE 2, BFT, BG1, BG3, BGAL1, BGAL15,
BGAL16, BGAL3, BGAL4, BGAL5, BGL2, BGLU1, BGLU11, BGLU17, BGLU2, BGLU21, BGLU24, BGLU27, BGLU28, BGLU31, BGLU32, BGLU33, BGLU40, BGLU41, BGLU42, BGLU45, BGLU46, BGLU6, BGLU9, BG_PPAP, bHLH071,
bHLH115, BHLH92, BIA1, BIG, BIK1, BIM1, BIM3, BIN2, BIO1, BIP1, BIP2, BIR1, BKI1, BLH1, BLH4, BLH5, BME3, BNQ2, BNS, BOA, BOB1, BON2, BOP1, BOP2, BOR1,
BOR4, BPA1, BPC7, BPEp, BPM3, BPS1, BRD4, BRG1, BRG3, BRK1, BRL3, BRM, BRS1, BRU6, BRX-LIKE3, BRXL4, BSH, BSK1, BSK2, BSK3, BSK6, BSK9, BSL1, BST1, BSU1,
BT2, BT5, BUB3.1, BUBR1, BXL3, bZIP1, BZIP17, bZIP2, bZIP23, BZIP27, BZIP28, bZIP3, bZIP4, bZIP43, bZIP5, BZIP53, bZIP58, BZIP60, bZIP70, BZO2H3, C4H, CA1, CA2, CAB1, CAB2
